Organism: Homo sapiens
Source: Enrichr library CM4AI U2OS Protein Localization Assemblies
Set type: subunits of a protein complex or assembly
Resource: https://cm4ai.org/

Genes (249):
PLCD3, RALA, SDC2, GPSM2, TJP2, PIK3AP1, DHX34, CD99L2, MKLN1, PALS1, MSN, FCHSD2, BAIAP2, EDIL3, AKAP12, SAMHD1, ANKLE2, GNB4, ENC1, PDLIM1, PKN1, EGFL8, PXDC1, NRAS, IL12RB1,
OBSCN, KIF5A, CORO1B, TTYH1, TMEM101, ZNF407, VCPIP1, PPP1R18, LRIF1, CX3CL1, COPRS, VANGL1, RGS3, TRMU, NUP35, AMIGO2, PRKCSH, CDCA4, ROBO1, ARHGEF26, ANKFY1, TTLL10, TRPM4, MCAM, LRP12,
INSR, PCMTD1, SUCLG2, PLXNA4, IL6ST, NHSL2, GTSE1, ACTR10, CDH8, TMTC4, LHFPL2, DCBLD2, NMT1, FBXO16, PRRT2, ITGA3, NOTCH3, USP20, ARVCF, NKTR, SSH1, LZTS2, FMNL3, FABP3, TBC1D10A,
CDK7, NPTN, CTNNA1, CCDC22, DNAJA4, DCHS2, IFFO2, UQCC3, FBLN5, GPRIN1, PTPRS, WASF2, ATP2B4, TULP3, USP4, COMMD4, UQCC1, MYO9A, DBN1, OCLN, CDH2, SDC4, RTN4R, KMT2D, SCIN,
RAPH1, MMP15, MYO5B, FAM171A1, ANKRD13A, ARRB2, ITSN1, PALM, TUBGCP5, SUMF2, ANKIB1, PROSER2, TGFBR2, CBFB, TTC17, SCRIB, TWF2, CAVIN2, CD47, ISLR, CKAP5, CCNT2, LINGO1, L1CAM, MYBL2,
ADD3, LAIR1, ZDHHC8, EPHA2, CTDSPL, CCDC8, PLEKHH2, ADAM10, PACSIN3, GPR156, BCORL1, GPRC5A, TRIML2, CAMK2G, DDR2, CD9, STAMBPL1, CTTN, EPB41L3, GNB2, PKP4, SMIM8, RDX, PPP1CA, DCAF6,
CRCP, RNF8, ABI1, BORCS5, PIP4K2A, CTNND1, EZR, EPB41L2, FZD6, CEP55, PRX, RAB27B, GNAS, KIF17, KLC1, CTNNB1, HAPLN3, MEX3C, EVA1A, ADD1, DIAPH3, CNOT12, GPATCH1, ENG, ZBTB33,
KANSL2, AGRN, CD44, IQGAP1, DIRAS1, NUDC, EGFR, CDC25B, HUNK, PDCD7, EPHB2, CCNYL1, SPECC1, NHERF2, ACKR3, LGALS8, B3GALT2, XIAP, MIMS2, TXNDC11, NF2, MPZL1, RASSF3, SNAP23, ANK3,
ODR4, SNAP25, NCKIPSD, WDR12, SLC12A2, HAUS7, ZDHHC5, SYTL2, STAMBP, CEP63, PCDH7, LSR, MYL4, PCDHGA2, ARHGAP19, CYTH2, CEP295, BAIAP2L1, FOXN3, ZNF503, MAT2B, PCNX4, GNG2, HSPG2, LZTS1,
TGFBR1, ASPM, REPS1, MYO10, CDH4, BFSP1, ERBIN, NOTCH2, CSPG4, PACS1, STX4, SMOC1, AIFM2, RAD51C, FBXW11, PER1, PPP1R13B, MIB1, PALM2AKAP2, TPRN, PNISR, PDGFRA, EPB41L5, DMAP1

Set: INTRACELLULAR SIGNALING AND CELL MIGRATION SUPERCOMPLEX
